Cdc42 protein signal transduction
Danio rerio, Gene Ontology annotations

An intracellular signaling cassette in which a small monomeric GTPase of the Cdc42 subfamily relays a signal.

Identifier: GO:0032488
Parent terms: is a Rho protein signal transduction
Aspect: biological process
Evidence codes: ISS sequence or structural similarity

Genes annotated directly (1):
- shtn1 (shootin 1): involved in, ISS
